Organism: Homo sapiens
Source: ChEA3 tissue library, pancreas
Content: genes co-expressed with the factor in samples of this tissue

Co-expressed genes (300):
SWT1 AGTPBP1 RANBP9 PAN3 SLC4A1 LRRC37A15P BROX FBXL13 FMR1 YWHAZP3 CCR6 ZBTB34 ZNF257 ZNF112 AQR EXOC6B ETV3 LILRA5 ZNF107 KIAA0825 RPL7AP64 RP11-349N19.2 RAB12 RP11-373F14.1 CSNK1G3
GCOM1 BAG4 RP11-118E9.1 RBBP4P6 RP1-85D24.4 RP11-541G7.4 RP11-108F14.1 DNAJC19P3 CTC-360J11.6 ZNF254 RAB9AP2 CRYBG3 SSX14P IGHVII-33-1 NDUFB4P7 RP11-380N8.6 RAB9AP5 CDY19P HSFY6P RP11-338I24.1 IGHVII-65-1 RP11-401E14.3 DOK2 IGHVII-60-1 IGHVIII-26-1
IGHVII-53-1 RP11-417P24.1 IGKV2OR2-7 IGKV2OR2-7D IGHVIII-47-1 ELOCP13 KB-1582A10.2 RP11-432M8.21 REXO1L11P RP11-434J24.3 RP11-24P24.1 RP11-809F4.4 RP3-357I16.1 DEFB130A IGHVII-49-1 RP11-1236K1.1 RP11-331O9.2 LCE3B RP11-529J17.5 RP11-32B5.4 RP11-548K12.11 CTD-2127O16.2 RP11-586K12.5 RP13-324D24.1 RBMY1KP
IGHVIII-67-3 PDIK1L REXO1L10P ELOCP4 ABC12-47043100G14.2 AC004866.1 AC005042.1 AC006499.9 AC007322.5 AC008622.1 AC008641.1 AC010518.2 AC010518.3 AC011380.1 AC012363.1 AC016734.1 AC018902.1 AC022210.1 AC026449.1 AC055866.1 AC063956.1 AC063956.2 AC069499.1 AC073130.2 AC087499.8
AC087651.1 AC091304.1 AC104581.1 AC105009.1 AC126407.1 AC127391.3 AF196972.10 AL049872.1 AL133475.1 AL138751.1 AL158839.1 AL162426.1 AL356135.1 AP001888.1 CH17-184J24.2 CH17-184J24.3 CH17-184J24.4 CH17-184J24.5 CH17-220P3.1 CH17-220P3.2 CH17-220P3.3 CR759815.1 CR847794.1 CT476828.1 CT476828.10
CT476828.12 CT476828.13 CT476828.14 CT476828.15 CT476828.16 CT476828.17 CT476828.18 CT476828.19 CT476828.2 CT476828.23 CT476828.24 CT476828.25 CT476828.3 CT476828.4 CT476828.6 CT476828.7 CT476828.8 CT476828.9 CTD-2031P19.4 CTD-3216D2.4 DUX4L1 DUX4L2 DUX4L3 DUX4L5 DUX4L6
DUX4L7 FABP5P13 GPM6BP1 GPM6BP2 GS1-309P15.3 GU182339.12 GU182339.6 GU182343.7 GU182347.12 GU182352.6 GU182353.5 GU182354.3 GU182354.5 GU182355.5 GU182358.3 HSFY7P HSFY8P IGHD1-1 IGHD1-14 IGHD1-20 IGHD1-26 IGHD1-7 IGHD1OR15-1A IGHD1OR15-1B IGHD2-15
IGHD2-2 IGHD2-21 IGHD2-8 IGHD2OR15-2A IGHD2OR15-2B IGHD3-16 IGHD3-22 IGHD4-11 IGHD4-17 IGHD4-23 IGHD4-4 IGHD4OR15-4A IGHD4OR15-4B IGHD5-12 IGHD5-18 IGHD5-24 IGHD5-5 IGHD5OR15-5A IGHD5OR15-5B IGHD6-13 IGHD6-19 IGHD6-25 IGHD6-6 IGHD7-27 IGHV1OR16-2
IGHVII-40-1 IGHVII-46-1 IGHVII-67-1 IGHVIII-22-2 IGHVIII-5-1 IGKV2-36 IGLJ4 MICG MTND1P1 NMTRS-TGA3-1 RP1-197O17.3 RP1-37N7.7 RP1-66C13.2 RP11-1437A8.2 RP11-145M9.2 RP11-147B8.2 RP11-157B13.10 RP11-23E10.5 RP11-324E6.8 RP11-366N18.5 RP11-467N20.8 RP11-468N14.8 RP11-481K16.2 RP11-483E23.12 RP11-536P16.11
RP11-552E4.4 RP11-564H18.1 RP11-576N17.6 RP11-586K12.7 RP3-365I19.2 RP4-608O15.3 RP5-1014O16.9 RP5-1021I20.7 RP5-1114G22.1 RP5-1174J21.1 RP5-905H7.6 RP6-166C19.12 RP6-166C19.13 RP6-166C19.15 RP6-166C19.16 RP6-166C19.17 RP6-166C19.18 RP6-166C19.19 RP6-166C19.20 RP6-166C19.21 RP6-166C19.23 RPL41P1 RPL41P5 SNX3P1Y ELOCP10
ELOCP34 TRAPPC2P9 TRBD1 TRDD1 TRDD2 TRDD3 TRDJ1 TRIM60P10Y TSPY7P USP9YP17 USP9YP22 USP9YP24 VN1R105P WI2-1043J20.1 XXBAC-BCX105G6.11 AP000244.11 KSR1P1 ELOCP14 ELOCP7 RP11-109F19.1 RP13-77O11.8 SSX15P CYP3A54P RP11-148O7.2 RP11-296L20.1
RP11-790L1.3 ELOCP12 ELOCP6 HMGN1P34 MTND3P24 RP11-552J9.14 SENP2 KB-288A10.19 AC097463.2 RP11-356K22.1 RP11-439I14.3 CTB-147N14.7 MEF2AP1 IGKV2-14 RP1-321E8.4 GNG5P1 MTND4LP25 IGKV2-38 IGHVII-62-1 AC027124.3 RP11-147B8.3 RP11-483E23.5 RP11-536C10.22 USP9YP16 USP9YP23

Transcription factor: ZBTB1 (zinc finger and BTB domain containing 1)
